# subapical complex

Organism: Bos taurus
Source: Gene Ontology annotations
Aspect: cellular component
Evidence codes: IEA electronic annotation

The most apical region of the lateral plasma membrane of an invertebrate epithelial cell. The subapical complex lies above the zonula adherens and the septate junction, and is comparable to the position of the tight junction of vertebrate cells.

Genes annotated directly (3):
- CRB1 (crumbs cell polarity complex component 1): part of, IEA
- CRB2 (crumbs cell polarity complex component 2): part of, IEA
- MPDZ (multiple PDZ domain crumbs cell polarity complex component): part of, IEA

Identifier: GO:0035003
Parent terms: is a plasma membrane protein complex; part of apical junction complex
